Gene list: Labyrinthine_zone
Species: Homo sapiens
Database: Enrichr library Jensen TISSUES
Set type: genes or proteins expressed in a tissue or cell type
Resource: http://tissues.jensenlab.org/

Genes (9):
ASCL2, CRLF1, ESX1, FGF3, IGF2, LAMA2, OTOL1, SNX13, TFEB
